LMO1 (Homo sapiens): relations recorded in MSigDB transcription factor motif sets

LMO1 has its expression controlled by AR; EN1; GATA3; HNF1A; HOXA4; LEF1; LMO2; MYOG; NR1H4; PDX1; PITX2; POU2F1; PPARA; RORA; SMAD4; STAT1; STAT2; TCF3; TFAP4; TLX2; VDR; VSX1.